# PMC8863481-3758697.f1.docx-3-DOWN 3

Organism: Homo sapiens
Source: Enrichr library Rummagene signatures
Set type: gene sets mined from supplementary tables of open-access papers
Resource: https://rummagene.com/

Labelled down (19):
- UNG (uracil DNA glycosylase)
- CDCA5 (cell division cycle associated 5)
- NIBAN2 (niban apoptosis regulator 2)
- ZNF618 (zinc finger protein 618)
- DHCR24 (24-dehydrocholesterol reductase)
- RASSF6 (Ras association domain family member 6)
- RFWD3 (ring finger and WD repeat domain 3)
- CDC6 (cell division cycle 6)
- CTDSPL (CTD small phosphatase like)
- ROCK1 (Rho associated coiled-coil containing protein kinase 1)
- GDI1 (GDP dissociation inhibitor 1)
- MGAT4B (alpha-1,3-mannosyl-glycoprotein 4-beta-N-acetylglucosaminyltransferase B)
- ATAD2 (ATPase family AAA domain containing 2)
- MBNL1 (muscleblind like splicing regulator 1)
- IPPK (inositol-pentakisphosphate 2-kinase)
- GTF2F2 (general transcription factor IIF subunit 2)
- PBK (PDZ binding kinase)
- SPAG9 (sperm associated antigen 9)
- AK3 (adenylate kinase 3)

Study: PMC8863481
